Increased Neural Tube Apoptosis MP:0012505
Mus musculus, Enrichr library MGI Mammalian Phenotype Level 4 2024

Set type: genes associated with a phenotype
Resource: http://www.informatics.jax.org/

Genes (10):
Rad54l2 Ppp1r35 Enpp2 Tjp1 Icmt Tcof1 Dnaaf2 Fkbp8 Hsd17b7 Atp2c1
